GO term: glucose-1-phosphate adenylyltransferase complex
Species: Arabidopsis thaliana
Database: Gene Ontology annotations
Description: Complex that catalyzes the synthesis of ADP-glucose and pyrophosphate from glucose-1-phosphate and ATP. In plants, the complex is a heterotetramer composed of two types of subunits (small and large). In bacteria, the enzyme complex is composed of four identical subunits.
Identifier: GO:0010170
Parent terms: is a intracellular protein-containing complex; is a adenylyltransferase complex
Aspect: cellular component
Evidence codes: IBA biological aspect of ancestor; IDA direct assay

Genes annotated directly (1):
- APL4 (Glucose-1-phosphate adenylyltransferase family protein): part of, IDA PMID:12748181; IBA

Genes annotated directly: part of, IBA (5):
ADG1, APL1, APL2, APL3, APS2
